huntington
Homo sapiens, Harmonizome dataset GeneRIF Biological Term Annotations

Set type: biological term
Association: gene-biological term associations from literature-supported statements describing functions of genes
Measurement: association by literature curation

Genes (54):
ATF2, BDNF, CHRM4, CNR1, DNAJB2, DPYSL2, DRD2, EGFR, FASA, FOXO3, GDNF, GHRL, GIT1, GRIN2A, GRIN2B, GSK3B, H2AX, HPCA, HTT, IFT57, JPH3, KALRN, LEP, LIN7B, MACROH2A1,
MAOB, MAP2, MIR146A, MIR22, MSX1, MTHFR, OGG1, PCSK1, PCSK2, PPARGC1A, PRKACA, PRKCA, PRNP, PRPF40A, PSMD4, PSME3, RASD2, REST, RPH3A, SP1, STH, TARDBP, TBP, TFEB, TGFB1,
TGM1, TGM2, TGM3, TP53
